GO term: tau-protein kinase activity
Species: Macaca mulatta
Database: Gene Ontology annotations
Description: Catalysis of the reaction: ATP + tau-protein = ADP + O-phospho-tau-protein on serine and threonine residues.
Identifier: GO:0050321
Synonyms: [Tau protein] kinase activity
Parent terms: is a protein serine/threonine kinase activity
Aspect: molecular function
Evidence codes: IBA biological aspect of ancestor; IEA electronic annotation

Genes annotated directly (6):
- BRSK1 (BR serine/threonine kinase 1): enables, IEA; IBA
- BRSK2 (BR serine/threonine kinase 2): enables, IBA; IEA
- MARK2 (microtubule affinity regulating kinase 2): enables, IEA; IBA
- MARK3 (microtubule affinity regulating kinase 3): enables, IBA; IEA
- MARK4 (microtubule affinity regulating kinase 4): enables, IEA; IBA
- SIK3 (SIK family kinase 3): enables, IBA

Genes annotated directly: enables, IEA (7):
CSNK1D, ERF, GSK3A, GSK3B, MARK1, PRKAA1, TTBK1
